Histone lysine methyltransferases (KMT)
Homo sapiens, HGNC gene groups

References: PMID:18022353.

Identifier: HGNC group 487
Parent terms: subgroup of Lysine methyltransferases; subgroup of Chromatin modifying enzymes

Members (24):
- KMT2B (lysine methyltransferase 2B)
- KMT5B (lysine methyltransferase 5B)
- SUV39H1 (SUV39H1 histone lysine methyltransferase)
- KMT2A (lysine methyltransferase 2A)
- SETD1A (SET domain containing 1A, histone lysine methyltransferase)
- DOT1L (DOT1 like histone lysine methyltransferase)
- ASH1L (ASH1 like histone lysine methyltransferase)
- SETD2 (SET domain containing 2, histone lysine methyltransferase)
- KMT2D (lysine methyltransferase 2D)
- PRDM9 (PR/SET domain 9)
- NSD3 (nuclear receptor binding SET domain protein 3)
- SETD1B (SET domain containing 1B, histone lysine methyltransferase)
- EHMT2 (euchromatic histone lysine methyltransferase 2)
- SETDB2 (SET domain bifurcated histone lysine methyltransferase 2)
- SETDB1 (SET domain bifurcated histone lysine methyltransferase 1)
- EZH2 (enhancer of zeste 2 polycomb repressive complex 2 subunit)
- KMT5C (lysine methyltransferase 5C)
- KMT2C (lysine methyltransferase 2C)
- EHMT1 (euchromatic histone lysine methyltransferase 1)
- NSD2 (nuclear receptor binding SET domain protein 2)
- NSD1 (nuclear receptor binding SET domain protein 1)
- SUV39H2 (SUV39H2 histone lysine methyltransferase)
- KMT5A (lysine methyltransferase 5A)
- EZH1 (enhancer of zeste 1 polycomb repressive complex 2 subunit)
